# isolated microphthalmia 7

Organism: Rattus norvegicus
Source: Alliance of Genome Resources disease annotations
Evidence codes: IEA electronic annotation

An isolated microphthalmia characterized by unilateral microphthalmia that has material basis in caused by mutation in the GDF3 gene on chromosome 12p13.

Associated genes (1):
- Gdf3 (growth differentiation factor 3): implicated via orthology, IEA based on GDF3 (Hsa)

Identifier: DOID:0060838
Synonyms: MCOP7
Parent terms: is a autosomal dominant disease; is a isolated microphthalmia
